Organism: Homo sapiens
Source: miEAA, NPInter mature

microRNAs (64):
hsa-miR-149-3p hsa-miR-922 hsa-miR-548t-5p hsa-miR-4644 hsa-miR-4274 hsa-miR-196a-3p hsa-miR-188-3p hsa-miR-520d-3p hsa-miR-411-3p hsa-miR-4306 hsa-miR-506-3p hsa-miR-181d-5p hsa-miR-1273c hsa-miR-1289 hsa-miR-185-3p hsa-miR-32-3p hsa-miR-6504-3p hsa-miR-524-3p hsa-miR-455-3p hsa-miR-4262 hsa-miR-3125 hsa-miR-3065-3p hsa-miR-1910-5p hsa-miR-495-3p hsa-miR-205-5p
hsa-miR-1298-5p hsa-miR-2114-3p hsa-miR-22-3p hsa-miR-4291 hsa-miR-150-3p hsa-miR-668-3p hsa-miR-548n hsa-miR-7-2-3p hsa-miR-219a-5p hsa-miR-4282 hsa-miR-760 hsa-miR-561-3p hsa-miR-513a-3p hsa-miR-331-3p hsa-miR-98-5p hsa-miR-192-3p hsa-miR-181a-3p hsa-miR-3064-3p hsa-miR-379-3p hsa-miR-543 hsa-miR-223-3p hsa-miR-4321 hsa-miR-215-5p hsa-miR-136-3p hsa-miR-299-3p
hsa-miR-216a-3p hsa-miR-4782-5p hsa-miR-520a-3p hsa-miR-891a-5p hsa-miR-590-3p hsa-miR-877-3p hsa-miR-374b-3p hsa-miR-600 hsa-miR-212-3p hsa-miR-181c-3p hsa-miR-181b-5p hsa-miR-1185-5p hsa-miR-7-1-3p hsa-miR-4257

microRNA set: TSG101
